# PMC6436215-13073 2019 626 MOESM2 ESM.xlsx-NCM-RORA RORA

Organism: Homo sapiens
Source: Enrichr library Rummagene transcription factors
Set type: gene sets mined from supplementary tables of open-access papers
Resource: https://rummagene.com/

Genes (130):
- CAPN1 (calpain 1)
- CDC25C (cell division cycle 25C)
- CDC42 (cell division cycle 42)
- CDC7 (cell division cycle 7)
- CDH2 (cadherin 2)
- CENPC (centromere protein C)
- CENPL (centromere protein L)
- CEP43 (centrosomal protein 43)
- CLCN2 (chloride voltage-gated channel 2)
- CLU (clusterin)
- COL1A2 (collagen type I alpha 2 chain)
- COL4A1 (collagen type IV alpha 1 chain)
- COL5A1 (collagen type V alpha 1 chain)
- COL6A3 (collagen type VI alpha 3 chain)
- COXFA4 (cytochrome c oxidase associated subunit FA4)
- CPSF7 (cleavage and polyadenylation specific factor 7)
- CRYL1 (crystallin lambda 1)
- CSTF3 (cleavage stimulation factor subunit 3)
- CTCF (CCCTC-binding factor)
- CTNNB1 (catenin beta 1)
- CTPS2 (CTP synthase 2)
- CTSK (cathepsin K)
- CWC27 (CWC27 spliceosome associated cyclophilin)
- CYP2D6 (cytochrome P450 family 2 subfamily D member 6 (gene/pseudogene))
- CYP2D7 (cytochrome P450 family 2 subfamily D member 7 (gene/pseudogene))
- CYP2S1 (cytochrome P450 family 2 subfamily S member 1)
- DDX23 (DEAD-box helicase 23)
- DHX9 (DExH-box helicase 9)
- DNA2 (DNA replication helicase/nuclease 2)
- DOK4 (docking protein 4)
- DUSP2 (dual specificity phosphatase 2)
- DYNC1LI2 (dynein cytoplasmic 1 light intermediate chain 2)
- EHD2 (EH domain containing 2)
- EHMT2 (euchromatic histone lysine methyltransferase 2)
- EIF4A3 (eukaryotic translation initiation factor 4A3)
- EIF4B (eukaryotic translation initiation factor 4B)
- ELOVL2 (ELOVL fatty acid elongase 2)
- ESRRA (estrogen related receptor alpha)
- ETS1 (ETS proto-oncogene 1, transcription factor)
- FABP1 (fatty acid binding protein 1)
- FANCL (FA complementation group L)
- FANCM (FA complementation group M)
- FASN (fatty acid synthase)
- FGF2 (fibroblast growth factor 2)
- FOXA3 (forkhead box A3)
- GATA2 (GATA binding protein 2)
- GATA3 (GATA binding protein 3)
- GFRA1 (GDNF family receptor alpha 1)
- GGPS1 (geranylgeranyl diphosphate synthase 1)
- GLI3 (GLI family zinc finger 3)
- GLYCTK (glycerate kinase)
- GPAM (glycerol-3-phosphate acyltransferase, mitochondrial)
- GPC1 (glypican 1)
- GTF3C2 (general transcription factor IIIC subunit 2)
- GUCY1A1 (guanylate cyclase 1 soluble subunit alpha 1)
- HIBCH (3-hydroxyisobutyryl-CoA hydrolase)
- HMGCS1 (3-hydroxy-3-methylglutaryl-CoA synthase 1)
- HMGCS2 (3-hydroxy-3-methylglutaryl-CoA synthase 2)
- HNF4G (hepatocyte nuclear factor 4 gamma)
- HPGD (15-hydroxyprostaglandin dehydrogenase)
- ID1 (inhibitor of DNA binding 1)
- IFIT2 (interferon induced protein with tetratricopeptide repeats 2)
- IFT52 (intraflagellar transport 52)
- IL18BP (interleukin 18 binding protein)
- IL1B (interleukin 1 beta)
- IL6ST (interleukin 6 cytokine family signal transducer)
- ILF2 (interleukin enhancer binding factor 2)
- INTS9 (integrator complex subunit 9)
- ITGA6 (integrin subunit alpha 6)
- JUN (Jun proto-oncogene, AP-1 transcription factor subunit)
- KANSL1 (KAT8 regulatory NSL complex subunit 1)
- KIF3C (kinesin family member 3C)
- KRT6A (keratin 6A)
- KRT6B (keratin 6B)
- KRT6C (keratin 6C)
- LAMB3 (laminin subunit beta 3)
- LGALS1 (galectin 1)
- LOX (lysyl oxidase)
- LPAR5 (lysophosphatidic acid receptor 5)
- MAP2K6 (mitogen-activated protein kinase kinase 6)
- MBD2 (methyl-CpG binding domain protein 2)
- MBOAT1 (membrane bound glycerophospholipid O-acyltransferase 1)
- MCCC1 (methylcrotonyl-CoA carboxylase subunit 1)
- MET (MET proto-oncogene, receptor tyrosine kinase)
- MITF (melanocyte inducing transcription factor)
- MYL6 (myosin light chain 6)
- NCOA3 (nuclear receptor coactivator 3)
- NELL2 (neural EGFL like 2)
- NFYA (nuclear transcription factor Y subunit alpha)
- NGF (nerve growth factor)
- NOP14 (NOP14 nucleolar protein)
- NOP2 (NOP2 nucleolar protein)
- NR1I2 (nuclear receptor subfamily 1 group I member 2)
- NR4A1 (nuclear receptor subfamily 4 group A member 1)
- NUMA1 (nuclear mitotic apparatus protein 1)
- OGT (O-linked N-acetylglucosamine (GlcNAc) transferase)
- ORMDL3 (ORMDL sphingolipid biosynthesis regulator 3)
- OTUB1 (OTU deubiquitinase, ubiquitin aldehyde binding 1)
- PAK1IP1 (PAK1 interacting protein 1)
- PANK1 (pantothenate kinase 1)
- PARP2 (poly(ADP-ribose) polymerase 2)
- PIK3CD (phosphatidylinositol-4,5-bisphosphate 3-kinase catalytic subunit delta)
- PLAU (plasminogen activator, urokinase)
- POLR2L (RNA polymerase II, I and III subunit L)
- PPFIA1 (PPFI scaffold protein A1)
- PPP5C (protein phosphatase 5 catalytic subunit)
- PTGS2 (prostaglandin-endoperoxide synthase 2)
- RAB11A (RAB11A, member RAS oncogene family)
- RHOC (ras homolog family member C)
- ROCK2 (Rho associated coiled-coil containing protein kinase 2)
- RPL14 (ribosomal protein L14)
- RUNX1 (RUNX family transcription factor 1)
- SDHC (succinate dehydrogenase complex subunit C)
- SF3A1 (splicing factor 3a subunit 1)
- SKIC3 (SKI3 subunit of superkiller complex)
- SMARCB1 (SWI/SNF related BAF chromatin remodeling complex subunit B1)
- SNW1 (SNW domain containing 1)
- SOCS5 (suppressor of cytokine signaling 5)
- SPARC (secreted protein acidic and cysteine rich)
- SRD5A3 (steroid 5 alpha-reductase 3)
- SRSF7 (serine and arginine rich splicing factor 7)
- STARD3 (StAR related lipid transfer domain containing 3)
- SUMF1 (sulfatase modifying factor 1)
- TGFBI (transforming growth factor beta induced)
- TUBB2B (tubulin beta 2B class IIb)
- TYR (tyrosinase)
- TYROBP (transmembrane immune signaling adaptor TYROBP)
- UGT8 (UDP glycosyltransferase 8)
- YWHAB (tyrosine 3-monooxygenase/tryptophan 5-monooxygenase activation protein beta)
- ZEB1 (zinc finger E-box binding homeobox 1)

Study: PMC6436215
